prenylated protein catabolic process (GO:0030327)
Mus musculus, miEAA, GO Annotations indirect mature

microRNAs (2):
mmu-miR-181a-5p, mmu-miR-340-5p
